# JmjC

Organism: Homo sapiens
Source: Enrichr library Pfam Domains 2019
Set type: genes whose proteins contain a domain or belong to a family
Resource: https://pfam.xfam.org/

Genes (22):
HR, JARID2, JMJD1C, JMJD4, JMJD6, KDM3A, KDM3B, KDM4A, KDM4B, KDM4C, KDM4D, KDM4E, KDM5A, KDM5B, KDM5C, KDM5D, KDM6A, KDM6B, KDM7A, PHF2, PHF8, UTY
